GeneRIF Biological Term Annotations
Organism: Homo sapiens
Source: Harmonizome
Statements describing functions of genes distilled from biomedical publications

legumain: CST3, CST5, CST6, FXYD3, LGMN, TP53
p0725: EGFR, NOTCH4
p369s: MEFV, SERPINA1
music: AVPR1A, BDNF, DRD4
alimentary: CARTPT, TAS2R9
cide: CIDEA, CIDEB, CIDEC
mir11: MIR1-1, MIR133A2, MIR181C
digeorge: DEL22Q11.2, DGCR8, IL7, LDOC1, PARP1, TBX1
ing: ING1, ING3
sfts: NAB2, STAT6
nodosa: ADA2, MEFV
pipki: AP2B1, AP2M1, PIP5K1C, TLN1
hyalinizing: ATF1, CHGA, EWSR1, OGA, MKI67, TGFBR3
montelukast: CYP2C8, CYP3A4, SLCO2B1
  An aliphatic sulfide that has formula C35H36ClNO3S. (Chemical Entities of Biological Interest Ontology, CHEBI_50730)
tripeptidylpeptidase: PPARA, TPP1
mir5093p: CFTR, E2F1, LAMTOR5, MIR508, MIR509-3, SCG3
p00471: FCGR2A, FCGR3B
anencephaly: FOLH1, MTHFR, PCMT1, PRKACB
fusicoccin: CXCL8, NFKB1, YWHAQ, YWHAZ
  An acetate ester that has formula C36H56O12. (Chemical Entities of Biological Interest Ontology, CHEBI_51015)
s16: MRPS16, MRPS5, RPS16, RPS5
cln: CLN3, CLN5
exotropia: ACAN, TUBB3
electroretinograms: PRPH2, RP1L1
vulnificus: CXCL8, IDE, MAPK14, NFKB1, NOX1, TLR2
unspecified: APOE, IL2RB
b13: HLA-A, HLA-B, HLA-DRB1, HOXB13, SGK1
scos: DAZ1, FGF9, RBMY1A1, TSPY1
pf2341066: AKT1, EGFR, MAPK1, MAPK3, MET
mccune: FGF23, GNAS
polyhydramnios: AQP8, AQP9, EDN1, NPPA, NPPB
  A placenta disease that is characterized by an excess of amniotic fluid in the amniotic sac. (Human Disease Ontology, DOID_8488)
